Organism: Homo sapiens
Source: Probes & Drugs

Targets (4):
- MAPK1 (mitogen-activated protein kinase 1): biochemical pActivity 4.6
- MAPT (microtubule associated protein tau): biochemical pActivity 4.4
- NPSR1 (neuropeptide S receptor 1): biochemical pActivity 5.0
- RORC (RAR related orphan receptor C): biochemical pActivity 4.65

Compound: PD233908
